Organism: Homo sapiens
Source: miEAA, NPInter mature

microRNAs (18):
- hsa-miR-524-3p
- hsa-miR-3125
- hsa-miR-520d-3p
- hsa-miR-653-5p
- hsa-miR-1246
- hsa-miR-1909-3p
- hsa-miR-553
- hsa-miR-3153
- hsa-miR-940
- hsa-miR-193b-3p
- hsa-miR-1207-3p
- hsa-miR-93-3p
- hsa-miR-659-3p
- hsa-miR-139-3p
- hsa-miR-744-3p
- hsa-miR-1290
- hsa-miR-3163
- hsa-miR-328-3p

microRNA set: CCNY
